Organism: Homo sapiens
Source: Harmonizome dataset Rummagene Transcription Factor Associations 2026
Set type: transcription factor
Association: gene-transcription factor associations from automated text-mining of biomedical literature
Measurement: association by text-mining

Genes (38):
ANKRD29 ANP32E BBX BMAL1 CABLES1 CEP83 CFAP47 DDX17 DEK FGGY FUT9 GALNT10 GPR75-ASB3 IDH1 IKZF2 INSIG1 LRRK2 MAP4 METAP1D METTL24 MNS1 OSBPL1A PARP6 PELI1 PLCE1
POLK RPS27L SERPINB6 SLC9A8 SPRED1 SUGCT TOR1AIP1 TP53BP2 TPCN1 TSC22D2 TUBA1C ZNF43 ZNF736

Set: PMC11588066-pnas.2410331121.sapp.pdf-145-ZNF621_ZNF621
Study: PMC11588066
